MBT domain containing
Homo sapiens, HGNC gene groups

References: PMID:19778625.

Identifier: HGNC group 1263

Members (9):
L3MBTL2, SFMBT1, L3MBTL3, SFMBT2, SCML2, MBTD1, SCMH1, L3MBTL1, L3MBTL4
